purine nucleotide metabolic process (GO:0006163)
Drosophila melanogaster, FlyEnrichr library GO Biological Process GeneRIF Predicted zscore

Set type: genes predicted for the term from their co-expression with genes already linked to it

Genes (83):
tau Alk jeb alphaSnap eIF4EHP Galphao Eip93F Rtnl1 nSyb Actbeta Plc21C fwe Zyx mGluR 14-3-3zeta Gfrl Vhl sr rut Sema1a Hs3st-B Nep3 Hr38 Snap25 dnc
2mit cmpy dac Pur-alpha ey pHCl-1 Rbfox1 Rab4 Lrp4 Tace Shal Rab3 DENR Hs3st-A tow Eip75B Atg1 cpo CRMP Ddc PIP4K toy pre-mod(mdg4)-AD Ten-a mei-P26
Scgbeta Schip1 wit Aplip1 miple1 Lis-1 Syt4 Nlg2 sNPF Dop1R1 hook rl Syx13 Sema2b Nlg3 Lar Hr3 Tob Oamb Rheb 5-HT1A CASK RabX4 Vha13 Dh44-R1
stck Rab14 CaMKII Cow Pka-C1 Lgr1 Sdc Appl
